GO term: oxidative stress-induced premature senescence
Species: Sus scrofa
Database: Gene Ontology annotations
Description: A cellular senescence process associated with the dismantling of a cell as a response to oxidative stress, e.g. high levels of reactive oxygen species, such as superoxide anions, hydrogen peroxide, and hydroxyl radicals.
Identifier: GO:0090403
Parent terms: is a stress-induced premature senescence; part of cellular response to oxidative stress
Aspect: biological process
Evidence codes: IEA electronic annotation

Genes annotated directly (2):
- PLA2R1 (phospholipase A2 receptor 1): involved in, IEA
- WNT16 (Wnt family member 16): involved in, IEA
